# ectoderm formation (GO:0001705)

Organism: Homo sapiens
Source: miEAA, GO Annotations indirect mature

microRNAs (4):
hsa-miR-141-3p, hsa-miR-200a-3p, hsa-miR-302c-5p, hsa-miR-552-5p
